Organism: Candida albicans SC5314
Source: Candida Genome Database phenotype annotations

Genes whose perturbation gives this phenotype (5):
- AGE3 (Age3p): null, homozygous diploid, classical genetics PMID:20700541
- ARP2 (actin-related protein 2): null, homozygous diploid, classical genetics, endocytosis assayed by uptake of FM4-64 or Lucifer Yellow PMID:20141603
- END3 (End3p): null, homozygous diploid, classical genetics PMID:35234488
- SUR7 (Sur7p): null, homozygous diploid, classical genetics, delay in endocytosis and vacuolar trafficking of FM 4-64 dye or a ligand-bound receptor reporter PMID:18799621
- VPS21 (Rab family GTPase): null, homozygous diploid, classical genetics, delayed internalization of FM4-64 PMID:19364843

Phenotype: endocytosis: delayed
The uptake and delivery of external materials or membrane constituents by the invagination of a small region of the plasma membrane to form a new membrane-bounded vesicle.
